# increased nervous system dopamine level

Organism: Rattus norvegicus
Source: Rat Genome Database, Mammalian Phenotype annotations

elevated concentration of dopamine in the one or more tissues or fluids of the nervous system

Genes whose perturbation gives this phenotype (1):
- Grm2 (glutamate metabotropic receptor 2): PMID:30283001

Identifier: MP:0020876
Synonyms: elevated nervous system dopamine level
Parent terms: is a increased dopamine level; is a abnormal nervous system dopamine level
